Organism: Saccharomyces cerevisiae S288C
Source: Gene Ontology annotations
Aspect: molecular function
Evidence codes: IBA biological aspect of ancestor; IDA direct assay; IEA electronic annotation; ISS sequence or structural similarity

Genes annotated directly (4):
- TRM7: enables, ISS
- TRM3 (tRNA (guanosine(18)-2'-O)-methyltransferase): enables, IDA PMID:9917067; IEA; IBA
- TRM10: enables, IDA PMID:12702816
- TRM1 (tRNA (guanine26-N2)-dimethyltransferase): enables, IEA

Further genes annotated to more specific terms (4):
- TRM11 (tRNA (guanine-N2-)-methyltransferase)
- TRM112 (RNA methylation protein TRM112)
- TRM5
- TRM8 (tRNA (guanine46-N7)-methyltransferase)

GO term: tRNA (guanine) methyltransferase activity
Catalysis of the reaction: S-adenosyl-L-methionine + guanosine in tRNA = S-adenosyl-L-homocysteine + tRNA containing methylguanine.
Identifier: GO:0016423
Synonyms: tRNA (guanosine) methyltransferase activity
Parent terms: is a tRNA methyltransferase activity; is a S-adenosylmethionine-dependent methyltransferase activity
Child terms with annotated genes: tRNA (guanine(46)-N7)-methyltransferase activity (1); tRNA (guanosine(9)-N1)-methyltransferase activity (1); tRNA (guanine(37)-N1)-methyltransferase activity (1); tRNA (guanosine(34)-2'-O-ribose)-methyltransferase activity (1); tRNA (guanine(18)-2'-O-ribose)-methyltransferase activity (1); tRNA (guanine(10)-N2)-methyltransferase activity (2); tRNA (guanine(26)-N2/guanine(27)-N2)-dimethyltransferase activity (1); tRNA (guanine(26)-N2)-dimethyltransferase activity (1)
